Organism: Dictyostelium discoideum
Source: Gene Ontology annotations
Aspect: biological process
Evidence codes: IEA electronic annotation

Genes annotated directly (1):
- DDB_G0295789 (hypothetical protein): involved in, IEA

GO term: DNA restriction-modification system
A defense process found in many bacteria and archaea that protects the organism from invading foreign DNA by cleaving it with a restriction endonuclease. The organism's own DNA is protected by methylation of a specific nucleotide, which occurs immediately following replication, in the same target site as the restriction enzyme.
Identifier: GO:0009307
Parent terms: is a DNA modification; is a clearance of foreign intracellular DNA
